Organism: Mus musculus
Source: Gene Ontology annotations
Aspect: cellular component
Evidence codes: IEA electronic annotation; ISO sequence orthology; TAS traceable author statement

Genes annotated directly (7):
- Ltbp1: part of, TAS PMID:27252363; IEA
- Ltbp4: part of, TAS PMID:27252363; IEA
- Tgfb2: part of, TAS PMID:27252363; ISO
- Tgfb3: part of, TAS PMID:27252363; ISO
- Ltbp2: part of, TAS PMID:27252363; IEA
- Tgfb1: part of, TAS PMID:27252363; ISO
- Ltbp3: part of, TAS PMID:27252363; IEA

GO term: transforming growth factor beta complex
A protein complex acting as ligand of the transforming growth factor beta receptor complex, typically a homodimer of any of the TFGbeta isoforms. The precursor of TGFbeta proteins is cleaved into mature TGFbeta and the latency-associated peptide (LAP), which remains non-covalently linked to mature TGFbeta rendering it inactive. TGFbeta is activated by dimerization and dissociation of the LAP.
Identifier: GO:0099126
Synonyms: TGF-beta complex; TGF-beta dimer; TGFB complex; TGFB dimer; TGFbeta complex; TGFbeta dimer
Parent terms: is a extracellular protein-containing complex
